Organism: Drosophila melanogaster
Source: FlyEnrichr library GO Biological Process GeneRIF
Set type: genes linked to the term through PubMed papers that mention both

Genes (20):
- Mgat1 (Mannosyl (alpha-1,3-)-glycoprotein beta-1,2-N-acetylglucosaminyltransferase)
- Actbeta (Activin-beta)
- Pak (p21-activated kinase)
- Neto (Neuropilin and tolloid-like)
- fz (frizzled)
- GluRIIA (Glutamate receptor IIA)
- GluRIIB (Glutamate receptor IIB)
- fz2 (frizzled 2)
- Akt (Akt kinase)
- Fas2 (Fasciclin 2)
- shg (shotgun)
- mib1 (mind bomb 1)
- cora (coracle)
- NetA (Netrin-A)
- twf (twinfilin)
- NetB (Netrin-B)
- Csk (C-terminal Src kinase)
- wg (wingless)
- cher (cheerio)
- Lar (Leukocyte-antigen-related-like)

Gene list: receptor localization to synapse (GO:0097120)
